Organism: Homo sapiens
Source: Enrichr library Cancer Cell Line Encyclopedia
Set type: genes highly expressed in a cancer cell line relative to other lines
Resource: https://portals.broadinstitute.org/ccle/home

Genes (315):
A1CF, ABLIM2, ACE, ACSS3, ACVR1C, ADARB2, ADGRD1, AKR7A3, AMER3, ANKS4B, ANXA13, ARHGAP19-SLIT1, ARL6, ARX, ASCL1, ATF3, BHLHE22, BRSK2, BSN, C1orf210, C22orf42, C2CD4A, C3orf80, C4orf54, CA5A,
CACNA1A, CACNA1B, CACNA1C, CACNA1H, CACNA2D1, CACNB2, CADPS, CALCB, CALY, CAMK2B, CBFA2T2, CCDC110, CCDC190, CCNE1, CD2BP2, CDC14C, CDH17, CDIPT, CDK5R2, CELF3, CELF4, CFAP276, CHGA, CHODL, CHRM5,
CHRNB2, CHST9, CKM, CLDN11, CLDN18, CPLX1, CPLX2, CRB1, CRYBA2, CSNK1A1P1, CTNND2, CXXC4, DACH2, DCDC1, DDC, DEFB123, DHRSX, DIP2C-AS1, DLL1, DLL3, DLL4, DOC2A, DOCK8-AS1, DPP10, DRC7,
E4F1, ELAPOR1, ELAVL3, ENKUR, ERLN, ESYT3, FAM135B, FAM149A, FAM167A-AS1, FAM181B, FBXW4P1, FFAR2, FGF12, FGF14, FGGY, FLJ33996, FOXA2, FOXP2, GABRA2, GABRB1, GADD45G, GALNT13, GARIN4, GBA2, GPBAR1,
GPRIN3, GRIN3A, GUCY2C, HCN3, HCN4, HEPACAM2, HES6, HFM1, HNF4G, HOXD10, HOXD11, HOXD13, HOXD9, HTATSF1, IGFBP1, IGLV7-43, IHH, INO80E, INSM1, KAT8, KCNA6, KCNB2, KCNH6, KCNH7, KCNJ3,
KCNJ6, KCNMB2, KCTD13, KIF1A, KIF22, KLHL32, KSR2, LIN52, LINC00261, LINC00685, LOC100128840, LOC100129617, LOC100379224, LOC100505760, LOC100506046, LOC100506082, LOC100506126, LOC100506433, LOC100506777, LOC100506851, LOC100506974, LOC100507110, LOC100507218, LOC100507353, LOC100507495,
LOC100507520, LOC100652825, LOC100652951, LOC145837, LOC147670, LOC284648, LOC285548, LOC389023, LOC441025, LOC728052, LONRF2, LRRC27, LRRC31, LTK, MAB21L4, MAPK8IP2, MCF2L, METTL26, MGC16703, MIA2, MIAT, MICAL2, MIR7-3HG, MLXIPL, MMP26,
MRAS, MRPS34, MSRB1, MTMR7, MTURN, NDST4, NDUFB10, NEFM, NEUROD1, NEUROG3, NKX2-2, NLGN4Y, NOL4, NR0B2, NSG2, NWD2, NYAP2, OPRK1, OR51E1, PABPC5, PAGR1, PAH, PAX4, PCDHA2, PCDHA3,
PCDHB6, PCDHB9, PCSK1, PCSK2, PDE4DIP, PDK4, PEX5L, PGM5, PGM5-AS1, PGP, PHKG2, PKHD1, PLCL1, PLPPR1, POU3F2, POU4F2, POU6F2, PPP1R17, PPP2R3B, PPP3R2, PPP4C, PRKAR1B, PRR18, PTPRN, QSOX2,
RALGAPA2, RAP1GAP2, RAPGEF4, RASGEF1B, RASL10B, RBFOX1, RCAN3, RFX6, RGS16, RGS7BP, RHOB, RHOT2, RIIAD1, RIMBP2, RIMKLA, RIPPLY2, RNF186, RNF40, RPGRIP1L, RPRM, RUNDC3A, S100Z, SARM1, SBK1, SCG3,
SCGN, SCN2A, SCN3A, SCRN3, SEZ6L, SH2B1, SI, SLC18A1, SLC25A47, SLC29A4, SLC38A11, SLC5A12, SLCO1A2, SLIT1, SMOC1, SMTNL2, SNAP25, SNTG2, SOX5, SPATA17, SSTR1, ST18, STUM, STXBP5L, SVOP,
SYT4, TAAR1, TAMALIN, TBC1D10B, TBC1D24, TCERG1L, TCP10L, TEDC2, THPO, TM4SF5, TMED6, TMEM176A, TMEM176B, TMEM186, TMEM198, TMOD2, TNP1, TRPM6, TUFM, UBAC2-AS1, UBE2I, UBE2QL1, UCN3, UNC80, VIL1,
VPS45, VWA5B2, WFDC10A, XGY2, ZBED1, ZFY, ZNF3, ZNF48, ZNF629, ZNF688, ZNF689, ZNF764, ZNF768, ZNF771, ZNF785

Gene set: NCIH810 LUNG
